GO0045671 negative regulation of osteoclast differentiation
Homo sapiens, miEAA, miRWalk GO mature

microRNAs (37):
hsa-let-7a-5p hsa-let-7e-5p hsa-let-7i hsa-let-7i-5p hsa-miR-1-3p hsa-miR-106b-3p hsa-miR-10b-5p hsa-miR-122-5p hsa-miR-1226-3p hsa-miR-124-3p hsa-miR-146a-5p hsa-miR-155-5p hsa-miR-16-5p hsa-miR-181a-5p hsa-miR-18a-3p hsa-miR-193b-3p hsa-miR-200a-3p hsa-miR-20a-3p hsa-miR-21-5p hsa-miR-214-3p hsa-miR-221-3p hsa-miR-26b-5p hsa-miR-302a-3p hsa-miR-30a-5p hsa-miR-320a-3p
hsa-miR-331-3p hsa-miR-335-5p hsa-miR-34a-5p hsa-miR-370-3p hsa-miR-375-3p hsa-miR-378a-3p hsa-miR-532-3p hsa-miR-744-5p hsa-miR-877-5p hsa-miR-9-5p hsa-miR-92b-3p hsa-miR-93-3p
